Pathway: Tryptophan catabolism
Species: Rattus norvegicus
Database: Reactome, Enrichment Map gene sets
Identifier: 10183871
Note: members projected from human orthologs

Genes (11):
Ido2, Kynu, Kmo, Slc7a5, Kyat1, Aadat, Ido1, Tdo2, Slc36a4, Haao, Slc3a2
